pre-miRNA export from nucleus (GO:0035281)
Mus musculus, miEAA, GO Annotations indirect mature

microRNAs (1):
mmu-miR-340-5p
